GO term: dendrite
Species: Canis lupus familiaris
Database: Gene Ontology annotations
Description: A neuron projection that has a short, tapering, morphology. Dendrites receive and integrate signals from other neurons or from sensory stimuli, and conduct nerve impulses towards the axon or the cell body. In most neurons, the impulse is conveyed from dendrites to axon via the cell body, but in some types of unipolar neuron, the impulse does not travel via the cell body.
Identifier: GO:0030425
Parent terms: is a neuron projection; part of dendritic tree
Child terms with annotated genes: dendrite membrane (29); dendrite cytoplasm (12); dendritic spine (85); dendritic shaft (8); dendrite terminus (9); apical dendrite (5); CA3 pyramidal cell dendrite (2); proximal dendrite (1)
Aspect: cellular component
Evidence codes: IBA biological aspect of ancestor; IEA electronic annotation; ISS sequence or structural similarity

Genes annotated directly (5):
- KCNA2 (potassium voltage-gated channel subfamily A member 2): is active in, IBA | located in, IEA; ISS
- INPP5A (inositol polyphosphate-5-phosphatase A): located in, IEA; ISS
- PRNP (prion protein): colocalizes with, IEA | is active in, IEA
- KCNB2 (potassium voltage-gated channel subfamily B member 2): is active in, IBA | located in, IEA; ISS
- GABRD (gamma-aminobutyric acid type A receptor subunit delta): part of, IEA

Genes annotated directly: located in, IEA (171):
A0A8I3P5T9, A0A8I3Q597, A0A8I3S159, A0A8I3S197, ADCY4, ADCY8, AGO2, ALCAM, AMIGO1, ARHGAP44, ARHGEF15, ASIC1, ATP7A, AZIN2, BACE1, BDNF, BSN, CACNA1A, CACNA1C, CADM1, CASC3, CD2AP, CDC42, CHL1, CHRM2,
CLSTN2, CLSTN3, CNTNAP4, COBL, COMT, CPT1C, CRHR2, CRIPT, CYP46A1, DBN1, DBNL, DENND1A, DHX36, DIP2B, DLG4, DNER, DPYSL2, DPYSL5, DRD2, DSCAM, ELAVL4, ELOVL5, EPHA1, EPHA2, EPHA3,
EPHB1, EPHB4, FARP1, FMR1, FYN, FZD3, FZD4, GABBR1, GABRA2, GABRA5, GAP43, GCHFR, GLRA1, GLRB, GNAI2, GNAS, GNB3, GNG13, GNG3, GOPC, GPER1, GPHN, GRIA4, GRIN1, GRIN2B,
GRM1, GRM7, HDAC6, IL1RAPL1, KCNB1, KCND2, KCND3, KCNE3, KIF21A, KIF21B, KIF3B, LAMP5, LHFPL4, LOC119865231, LOC119866928, LOC403934, LOC482172, LRFN3, LRIT1, LRP2, MAP1A, MAP2, MAPK8IP1, MAPK8IP3, MAPT,
MARK1, MARK2, MARK3, MARK4, MPDZ, MTOR, MYO1D, N4BP3, NECAB2, NEURL1, NGF, NLGN1, NLGN3, NLGN4X, NPTN, NR1D1, NRDC, NTF3, NTF4, NTRK2, NYX, OPHN1, OPRM1, PALM, PALMD,
PCDH8, PDYN, PENK, PI4K2A, PLK2, PNOC, PPP1R9A, PRKAA1, PRKAA2, PRKCG, PURA, RAB17, RAB27A, RAC1, RBM3, RGS14, RGS8, RHOA, RIN3, RPL28, SAMD4A, SEMA4F, SGCE, SHANK1, SKOR1,
SLC12A5, SLC32A1, SLC4A8, SLC9A6, SNX14, SORBS2, SORCS2, STRN, STRN3, SYAP1, SYNDIG1, SYT11, TAOK2, TMEM185A, TMEM266, TPBG, TRIM3, TRIM9, TUBB3, URI1, ZDHHC5

Genes annotated directly: is active in, IBA | located in, IEA (63):
- A0A8I3NAA7
- ABITRAM (actin binding transcription modulator)
- ADGRB1 (adhesion G protein-coupled receptor B1)
- ADORA1 (adenosine A1 receptor)
- ADORA3 (adenosine A3 receptor)
- ALS2 (alsin Rho guanine nucleotide exchange factor ALS2)
- ATXN10 (ataxin 10)
- BRINP1 (BMP/retinoic acid inducible neural specific 1)
- BRINP2 (BMP/retinoic acid inducible neural specific 2)
- BRINP3 (BMP/retinoic acid inducible neural specific 3)
- CALB1 (calbindin 1)
- CALB2 (calbindin 2)
- CHRM1 (cholinergic receptor muscarinic 1)
- CHRM3 (cholinergic receptor muscarinic 3)
- CHRM4 (cholinergic receptor muscarinic 4)
- CHRM5 (cholinergic receptor muscarinic 5)
- EPHA10 (EPH receptor A10)
- EPHA4 (EPH receptor A4)
- EPHA5 (EPH receptor A5)
- EPHA7 (EPH receptor A7)
- EPHA8 (EPH receptor A8)
- EPHB2 (EPH receptor B2)
- EPHB3 (EPH receptor B3)
- EPHB6 (EPH receptor B6)
- HAP1 (huntingtin associated protein 1)
- HCN1 (hyperpolarization activated cyclic nucleotide gated potassium channel 1)
- HCN2 (hyperpolarization activated cyclic nucleotide gated potassium and sodium channel 2)
- HCN3 (hyperpolarization activated cyclic nucleotide gated potassium channel 3)
- HCN4 (hyperpolarization activated cyclic nucleotide gated potassium channel 4)
- HRH1 (histamine receptor H1)
- HRH2 (histamine receptor H2)
- HRH3 (histamine receptor H3)
- HRH4 (histamine receptor H4)
- HTR1A (5-hydroxytryptamine receptor 1A)
- HTR2A (5-hydroxytryptamine receptor 2A)
- HTR2B (5-hydroxytryptamine receptor 2B)
- HTR2C (5-hydroxytryptamine receptor 2C)
- HTR6 (5-hydroxytryptamine receptor 6)
- HTT (huntingtin)
- KCNA1 (potassium voltage-gated channel subfamily A member 1)
- KNDC1 (kinase non-catalytic C-lobe domain containing 1)
- LRRK2 (leucine rich repeat kinase 2)
- MAGI2 (membrane associated guanylate kinase, WW and PDZ domain containing 2)
- MAP1B (microtubule associated protein 1B)
- MAP1S (microtubule associated protein 1S)
- MAP6 (microtubule associated protein 6)
- NCDN (neurochondrin)
- NSG1 (neuronal vesicle trafficking associated 1)
- PHAF1 (phagosome assembly factor 1)
- PPP1R9B (protein phosphatase 1 regulatory subunit 9B)
- PRSS12 (serine protease 12)
- RUFY3 (RUN and FYVE domain containing 3)
- SAMD14 (sterile alpha motif domain containing 14)
- SARM1 (sterile alpha and TIR motif containing 1)
- SCGN (secretagogin, EF-hand calcium binding protein)
- SLC5A7 (solute carrier family 5 member 7)
- SMO (smoothened, frizzled class receptor)
- SPG11 (SPG11 vesicle trafficking associated, spatacsin)
- STRN4 (striatin 4)
- THY1 (Thy-1 cell surface antigen)
- TRAK1 (trafficking kinesin protein 1)
- TRAK2 (trafficking kinesin protein 2)
- VSTM5 (V-set and transmembrane domain containing 5)

Genes annotated directly: is active in, IBA (17):
HTR1B, ZWINT, HTR1D, ADRB3, CNIH2, GSK3A, HOMER1, HTR5A, LOC106560021, RAB5A, HTR7, HTR1E, HOMER3, CNIH3, HTR1F, NSG2, GSK3B

Genes annotated directly: is active in, IEA (8):
ARC, SYN1, GRM6, SLC1A1, CAPRIN1, GPR179, MDGA1, BMPR2

Genes annotated directly: is active in, IEA | located in, IEA (4):
- GRM5 (glutamate metabotropic receptor 5)
- LRIT3 (leucine rich repeat, Ig-like and transmembrane domains 3)
- NLGN2 (neuroligin 2)
- PSEN1 (presenilin 1)

Further genes annotated to more specific terms (93):
A0A8I3N4J8, A0A8I3NFJ8, ABHD12, ABHD13, ABHD17A, ABHD17B, ABHD17C, ABR, AKAP5, APBA1, APBA2, APBA3, ARHGEF2, ATP6AP2, BCR, CAMK2A, CDKL5, CLCN2, CLU, DAGLA, DOCK10, DRD1, DRD5, FBXO2, FRMPD4,
GABRA1, GABRA3, GABRA4, GABRB2, GABRB3, GABRE, GABRG1, GABRG2, GABRG3, GIGYF2, GPM6A, GRIA1, GRIA3, GRID1, GRID2, GRIN2A, HSP90AA1, ICAM5, IFT20, IFT57, INPP5J, ITGB1, JPH4, KCNA4, KCNC1,
KCNC2, KCNC3, KCNC4, KCND1, KCNN2, KIF17, KIF5B, KIFAP3, LZTS1, LZTS3, MYL7, NEDD4, NGFR, NOS1, OSBP2, PDLIM4, PPFIA2, PPP3CA, PSD, PTCHD1, PTEN, PTPRO, RPH3A, SEZ6, SHANK2,
SHANK3, SHISA6, SHISA7, SHISA8, SHISA9, SRGAP2, STAU1, STAU2, STX4, SYNGAP1, SYNPO, TANC2, TENM2, TNN, TRPC2, TRPV1, UHMK1, ZDHHC12
